early endosome
Schizosaccharomyces pombe, Gene Ontology annotations

A membrane-bounded organelle that receives incoming material from primary endocytic vesicles that have been generated by clathrin-dependent and clathrin-independent endocytosis; vesicles fuse with the early endosome to deliver cargo for sorting into recycling or degradation pathways.

Identifier: GO:0005769
Parent terms: is a endosome
Child terms with annotated genes: early endosome membrane (5)
Aspect: cellular component
Evidence codes: IBA biological aspect of ancestor; IDA direct assay

Genes annotated directly (1):
- cfr1 (CHS5-like protein Cfr1): is active in, IDA PMID:27974503

Genes annotated directly: is active in, IBA (4):
- SPOM_SPAC15A10.06 (CPA1 sodium ion/proton antiporter)
- atg24 (autophagy associated protein Atg24)
- atg2402 (autophagy associated protein)
- ypt5 (GTPase Ypt5)

Further genes annotated to more specific terms (4):
- snx3 (sorting nexin Snx3)
- akr1 (palmitoyltransferase Akr1)
- sec74 (guanyl-nucleotide exchange factor Sec74)
- SPOM_SPAC23D3.13C (guanyl-nucleotide exchange factor)
